GO term: poly-ADP-D-ribose modification-dependent protein binding
Species: Sus scrofa
Database: Gene Ontology annotations
Description: Binding to a protein upon poly-ADP-ribosylation of the target protein.
Identifier: GO:0160004
Parent terms: is a ADP-D-ribose modification-dependent protein binding
Aspect: molecular function
Evidence codes: IEA electronic annotation; ISS sequence or structural similarity

Genes annotated directly (4):
- CHD1L (chromodomain helicase DNA binding protein 1 like): enables, IEA
- HTATSF1 (HIV-1 Tat specific factor 1): enables, IEA
- CGAS (cyclic GMP-AMP synthase): enables, ISS
- PARP2 (poly(ADP-ribose) polymerase 2): enables, IEA
